GO term: positive regulation of neutrophil extravasation
Species: Mus musculus
Database: Gene Ontology annotations
Description: Any process that activates or increases the frequency, rate or extent of neutrophil extravasation.
Identifier: GO:2000391
Parent terms: is a positive regulation of cellular extravasation; is a positive regulation of neutrophil migration; is a regulation of neutrophil extravasation
Regulates: positively regulates neutrophil extravasation
Aspect: biological process
Evidence codes: IBA biological aspect of ancestor; IMP mutant phenotype; ISO sequence orthology

Genes annotated directly (5):
- Cd99 (CD99 antigen): acts upstream of or within, IMP PMID:17344467 | involved in, IBA
- Cd99l2 (CD99 antigen-like 2): acts upstream of or within, IMP PMID:17344467; IMP (occurs in endothelial cell; occurs in peritoneum) PMID:23293350; IMP (occurs in endothelial cell; occurs in cremaster muscle) PMID:23293350
- Il1r1 (interleukin 1 receptor, type I): acts upstream of or within, IMP PMID:23395675
- Mdk (midkine): involved in, IMP PMID:24458438
- Ripor2 (RHO family interacting cell polarization regulator 2): involved in, IMP PMID:25588844

Genes annotated directly: involved in, ISO (4):
Ptger4, Ptger3, Pawr, Adam8
